Organism: Gallus gallus
Source: miRDB v6.0
Method: targets predicted by MirTarget, scored from 50 to 100; a score above 80 is most likely real

Predicted targets, score 80 to 90 (57):
- ACAP2 (ArfGAP with coiled-coil, ankyrin repeat and PH domains 2)
- ACSM4 (acyl-CoA synthetase medium-chain family member 4)
- ALDH1A3 (aldehyde dehydrogenase 1 family member A3)
- ALS2L (ALS2 C-terminal like)
- AP2M1 (adaptor related protein complex 2 mu 1 subunit)
- APLF (aprataxin and PNKP like factor)
- ASB13 (ankyrin repeat and SOCS box containing 13)
- ATRX (ATRX, chromatin remodeler)
- C2orf76 (C2orf76 homolog)
- C6orf62 (C6orf62 homolog)
- CBX3 (chromobox 3)
- CCDC186 (coiled-coil domain containing 186)
- CSE1L (chromosome segregation 1 like)
- DCK (deoxycytidine kinase)
- DERL1 (derlin 1)
- DNAJC9 (DnaJ heat shock protein family (Hsp40) member C9)
- FAM184A (family with sequence similarity 184 member A)
- GIN1 (gypsy retrotransposon integrase 1)
- GOLGA5 (golgin A5)
- GSS (glutathione synthetase)
- HAPSTR1 (HUWE1 associated protein modifying stress responses)
- HDAC4 (histone deacetylase 4)
- HEMK1 (HemK methyltransferase family member 1)
- HOXD3 (homeobox D3)
- ILDR2 (immunoglobulin-like domain containing receptor 2)
- KIF4B (kinesin family member 4B)
- KLHL2 (kelch like family member 2)
- KREMEN1 (kringle containing transmembrane protein 1)
- LOC107056278 (probable N-acetyltransferase camello)
- LOC428335 (hyperpolarization activated cyclic nucleotide-gated potassium channel 2)
- LOC769510 (uncharacterized LOC769510)
- LOC772080 (keratin, type I cytoskeletal 17-like)
- MAML1 (mastermind like transcriptional coactivator 1)
- MFSD1 (major facilitator superfamily domain containing 1)
- NAA50 (N(alpha)-acetyltransferase 50, NatE catalytic subunit)
- NAT8L (N-acetyltransferase 8 like)
- NOLC1 (nucleolar and coiled-body phosphoprotein 1)
- OGT (O-linked N-acetylglucosamine (GlcNAc) transferase)
- ONECUT2 (one cut homeobox 2)
- PLEKHA8 (pleckstrin homology domain containing A8)
- PNPLA1 (patatin like phospholipase domain containing 1)
- POF1B (premature ovarian failure, 1B)
- PTPRT (protein tyrosine phosphatase, receptor type T)
- RAB22A (RAB22A, member RAS oncogene family)
- RABGGTB (Rab geranylgeranyltransferase beta subunit)
- SAP130 (Sin3A associated protein 130)
- SDHAF4 (succinate dehydrogenase complex assembly factor 4)
- SLC5A11 (solute carrier family 5 member 11)
- TAF8 (TATA-box binding protein associated factor 8)
- TEDC1 (tubulin epsilon and delta complex 1)
- TM2D1 (TM2 domain containing 1)
- TSPAN2 (tetraspanin 2)
- UBFD1 (ubiquitin family domain containing 1)
- VSIG10L (V-set and immunoglobulin domain containing 10 like)
- WDR11 (WD repeat domain 11)
- YBX3 (Y-box binding protein 3)
- ZCCHC7 (zinc finger CCHC-type containing 7)

Predicted targets, score 90 to 100 (19):
ERO1B, GAS7, CHD2, ZMIZ1, SLC35E4, AAK1, ADAP1L, METAP1, PKP2, CBWD1, KIAA0825, LRRTM1, C1orf21, PIGN, IFTAP, RPL35A, CPT1A, FBXO11, LOC416086

Transcript models since retired from RefSeq, score 80 or more (49):
XM_004943157, XM_004946986, XM_004946990, XM_004946993, XM_004947994, XM_015278182, XM_015278183, XM_015280799, XM_015280800, XM_015281140, XM_015281142, XM_015281412, XM_015284475, XM_015284477, XM_015284478, XM_015284479, XM_015284481, XM_015285994, XM_015286657, XM_015286795, XM_015288288, XM_015288290, XM_015288956, XM_015289087, XM_015289088,
XM_015289089, XM_015289090, XM_015289091, XM_015289096, XM_015291393, XM_015291395, XM_015291600, XM_015291601, XM_015291603, XM_015291604, XM_015295215, XM_015295220, XM_015295787, XM_015296783, XM_015296784, XM_015296785, XM_015296786, XM_015296788, XM_015297336, XM_015297337, XM_015298162, XM_417344, XM_422703, XM_424482

microRNA: gga-miR-1656
